Organism: Homo sapiens
Source: Harmonizome dataset PFOCR Pathway Figure Associations 2024
Set type: pathway
Association: protein-pathway associations extracted from figures in published literature
Measurement: association by literature curation

Genes (19):
DDX3X, DNAJA1, EIF4A1, EIF4E, EIF4G2, GSPT1, HMGB1, HSP90AA1, HSPA8, KPNB1, MAPK1, METAP2, NEFH, PAIP2, PDIA3, PPFIBP1, RPL10A, RPL19, SCG2

Gene list: PMC2640456__F1a
Meta-analysis of microarray-derived data from PACAP-deficient adrenal gland in vivo and PACAP-treated chromaffin cells identifies distinct classes of PACAP-regulated genes (Pathway Figure Optical Character Recognition, )
Study: PMC2640456
Link: https://pfocr.wikipathways.org/figures/PMC2640456__F1a.html
